# MOMELOTINIB

Organism: Homo sapiens
Source: Probes & Drugs

Targets (47):
- AAK1 (AP2 associated kinase 1): biochemical pActivity 8.4
- ACVR1 (activin A receptor type 1): inhibitor; biochemical pActivity 8.08
- ADCK1 (aarF domain containing kinase 1): biochemical pActivity 6.66
- BMP2K (BMP2 inducible kinase): biochemical pActivity 6.38
- BMPR1A (bone morphogenetic protein receptor type 1A): biochemical pActivity 6.2
- BMPR1B (bone morphogenetic protein receptor type 1B): biochemical pActivity 7.34
- CAMK2D (calcium/calmodulin dependent protein kinase II delta): biochemical pActivity 6.18
- CAMK2G (calcium/calmodulin dependent protein kinase II gamma): biochemical pActivity 6.22
- CDK16 (cyclin dependent kinase 16): biochemical pActivity 5.93
- CDK17 (cyclin dependent kinase 17): biochemical pActivity 5.86
- CDK2 (cyclin dependent kinase 2): biochemical pActivity 5.67
- CDK6 (cyclin dependent kinase 6): biochemical pActivity 5.47
- CDK9 (cyclin dependent kinase 9): biochemical pActivity 6.13
- CILK1 (ciliogenesis associated kinase 1): biochemical pActivity 6.14
- CIT (citron rho-interacting serine/threonine kinase): biochemical pActivity 6.5
- CLK1 (CDC like kinase 1): biochemical pActivity 6.04
- CSNK2A2 (casein kinase 2 alpha 2): biochemical pActivity 6.52
- FECH (ferrochelatase): biochemical pActivity 5.47
- FLT3 (fms related receptor tyrosine kinase 3): inhibitor
- GAK (cyclin G associated kinase): biochemical pActivity 6.08
- HDAC1 (histone deacetylase 1): biochemical pActivity 7.4
- IKBKE (inhibitor of nuclear factor kappa B kinase subunit epsilon): biochemical pActivity 6.7
- JAK1 (Janus kinase 1): inhibitor; biochemical pActivity 7.76; cellular pActivity 7.96; drug target
- JAK2 (Janus kinase 2): inhibitor; biochemical pActivity 8.3; cellular pActivity 7.41; drug target
- JAK3 (Janus kinase 3): inhibitor; biochemical pActivity 7.51; cellular pActivity 6.81
- MAPK10 (mitogen-activated protein kinase 10): biochemical pActivity 5.92
- MAPK8 (mitogen-activated protein kinase 8): biochemical pActivity 6.22
- MAPK9 (mitogen-activated protein kinase 9): biochemical pActivity 5.94
- MARK2 (microtubule affinity regulating kinase 2): biochemical pActivity 6.21
- MARK3 (microtubule affinity regulating kinase 3): biochemical pActivity 6.38
- NEK3 (NIMA related kinase 3): biochemical pActivity 6.54
- NEK9 (NIMA related kinase 9): biochemical pActivity 6.66
- OPA1 (OPA1 mitochondrial dynamin like GTPase): biochemical pActivity 6.15
- PLK4 (polo like kinase 4): biochemical pActivity 6.21
- PRKD2 (protein kinase D2): biochemical pActivity 6.28
- PRKD3 (protein kinase D3): biochemical pActivity 6.19
- ROCK1 (Rho associated coiled-coil containing protein kinase 1): biochemical pActivity 5.87
- ROCK2 (Rho associated coiled-coil containing protein kinase 2): biochemical pActivity 6.66
- SIK2 (salt inducible kinase 2): biochemical pActivity 6.1
- SIK3 (SIK family kinase 3): biochemical pActivity 6.07
- STAT3 (signal transducer and activator of transcription 3): cellular pActivity 5.6
- STAT5A (signal transducer and activator of transcription 5A): cellular pActivity 6.4
- STK16 (serine/threonine kinase 16): biochemical pActivity 5.89
- TBK1 (TANK binding kinase 1): biochemical pActivity 6.25
- TGFBR1 (transforming growth factor beta receptor 1): biochemical pActivity 6.43
- TYK2 (tyrosine kinase 2): inhibitor; biochemical pActivity 7.7
- ULK3 (unc-51 like kinase 3): biochemical pActivity 6.54
